# granular corneal dystrophy 1

Organism: Saccharomyces cerevisiae S288C
Source: Alliance of Genome Resources disease annotations
Evidence codes: IEA electronic annotation

A granular corneal dystrophy that is characterized by recurrent erosions and gray crumb-like opacification located in the cornea, proteinaceous rock candy-like deposits in the anterior stroma and subepithelium, and progressive vision loss later in life as deposits move into the central vision, and has material basis in autosomal dominant inheritance of heterozygous mutation of transforming growth factor beta-induced gene located in chromosome 5q31.1, which encodes keratoepithelin. Abnormalities lead to increased protein deposition and disruption of the corneal surface.

Associated genes (1):
- YLR001C (uncharacterized protein): implicated via orthology, IEA based on TGFBI (Hsa)

Identifier: DOID:0080530
Synonyms: CDGG1; corneal dystrophy granular type; Corneal dystrophy punctate or nodular; GCD1; Granular Corneal Dystrophy, Type I; Groenouw type I corneal dystrophy
Parent terms: is a granular corneal dystrophy
